Organism: Homo sapiens
Source: miEAA, miRPathDB GO Biological process mature

microRNAs (1):
hsa-miR-18a-5p

microRNA set: osteoclast proliferation
